Organism: Danio rerio
Source: Alliance of Genome Resources curated wild-type expression
Aspect: zebrafish anatomy

Genes expressed here (21):
- agr2 (anterior gradient 2): (Larval:Protruding-mouth, RNA in situ) PMID:24768923; (Pharyngula:Prim-15, RNA in situ) PMID:24768923; 1 more
- atoh1a (atonal bHLH transcription factor 1a): (Hatching:Long-pec, RNA in situ) PMID:24768923; (Pharyngula:Prim-5, RNA in situ) PMID:29355523; 2 more
- cahz (carbonic anhydrase): (Hatching:Long-pec, RNA in situ) PMID:39857604
- dre-mir-183 (microRNA 183): (Hatching:Long-pec, RNA in situ) PMID:19416898
- foxm1 (forkhead box M1): (Pharyngula:Prim-25, RNA in situ) PMID:39761737
- gfi1aa (growth factor independent 1A transcription repressor a): (Pharyngula:Prim-25, RNA in situ) PMID:32814237; (Segmentation:20-25 somites, RNA in situ) PMID:32814237; 3 more
- gfi1ab (growth factor independent 1A transcription repressor b): (Larval:Protruding-mouth, RNA in situ) PMID:32814237; (Pharyngula:Prim-25, RNA in situ) PMID:32814237; 3 more
- mir18a (microRNA 18a): (Hatching:Long-pec, RNA in situ) PMID:19416898
- myo7aa (myosin VIIAa): (Larval:Day 4, RNA in situ) PMID:21177342
- ntrk2b (neurotrophic tyrosine kinase, receptor, type 2b): (Larval:Days 7-13, immunohistochemistry) PMID:32806650; (Adult, immunohistochemistry) PMID:32806650
- otog (otogelin): (Pharyngula:Prim-15, RNA in situ) PMID:25758224
- otogl (otogelin-like): (Hatching:Long-pec, RNA in situ) PMID:23122586
- pax2a (paired box 2a): (Pharyngula:Prim-5, RNA in situ) PMID:29355523
- pax5 (paired box 5): (Hatching:Long-pec, RNA in situ) PMID:17013878
- pkd1l1 (polycystin 1 like 1, transient receptor potential channel interacting): (Larval:Day 5, RNA in situ) PMID:28271061
- sox10 (SRY-box transcription factor 10): (Hatching:Long-pec, RNA in situ) PMID:24768923; (Pharyngula:Prim-15, RNA in situ) PMID:24768923; 1 more
- sox2 (SRY-box transcription factor 2): (Pharyngula:Prim-15, RNA in situ) PMID:20025865; (Pharyngula:Prim-5, RNA in situ) PMID:25473832; 3 more
- sox3 (SRY-box transcription factor 3): (Pharyngula:Prim-5, RNA in situ) PMID:29355523
- tecta (tectorin alpha): (Larval:Day 5, RNA in situ) PMID:25758224; (Larval:Day 4, RNA in situ) PMID:25758224; 5 more
- tectb (tectorin beta): (Larval:Protruding-mouth, RNA in situ) PMID:35753015
- trpv4 (transient receptor potential cation channel, subfamily V, member 4): (Adult, immunohistochemistry) PMID:21678526

Structure: macula utricle
Portion of tissue that is a patch of thickened, pseudostratified epithelium in the inner ear, consisting of regular arrays of sensory hair cells interspersed with supporting cells. The macula utricle senses linear acceleration and gravity.  The macula utricle covers most of the floor of the utricle.
Identifier: ZFA:0000030
Synonyms: maculae utricle
Parent terms: is a macula; part of utricle
